# e2DR

Organism: Caenorhabditis elegans
Source: Alliance of Genome Resources curated wild-type expression

Pharyngeal epithelial cells

Genes expressed here (2):
- ceh-2 (Homeobox protein ceh-2): (Nematoda Life Stage, in situ reporter) PMID:12810585; (Nematoda Life Stage, immunohistochemistry) PMID:12810585
- dgn-1 (Dystroglycan 1): (Nematoda Life Stage, in situ reporter) PMID:16611689

Identifier: WBbt:0004552
Parent terms: is a e2
